# colon adenoma

Organism: Xenopus laevis
Source: Alliance of Genome Resources disease annotations
Evidence codes: IEA electronic annotation

A colonic benign neoplasm that has material basis in epithelial tissue with glandular origin.

Associated genes (12):
- axin2l.L (axin 2 like L homeolog): marker via orthology, IEA based on AXIN2 (Hsa)
- axin2l.S (axin 2 like S homeolog): marker via orthology, IEA based on AXIN2 (Hsa)
- ccnd1.L (cyclin D1 L homeolog): marker via orthology, IEA based on CCND1 (Hsa)
- ccnd1.S (cyclin D1 S homeolog): marker via orthology, IEA based on CCND1 (Hsa)
- ccnd2.L (cyclin D2 L homeolog): marker via orthology, IEA based on CCND2 (Hsa)
- ccnd2.S (cyclin D2 S homeolog): marker via orthology, IEA based on CCND2 (Hsa)
- chka.L (choline kinase alpha L homeolog): marker via orthology, IEA based on CHKA (Hsa)
- rac1.L (Rac family small GTPase 1 L homeolog): marker via orthology, IEA based on RAC1 (Hsa)
- rbp4.L (retinol binding protein 4 L homeolog): marker via orthology, IEA based on RBP4 (Hsa)
- rbp4.S (retinol binding protein 4 S homeolog): marker via orthology, IEA based on RBP4 (Hsa)
- tet2.L (tet methylcytosine dioxygenase 2 L homeolog): marker via orthology, IEA based on TET2 (Hsa)
- tet2.S (tet methylcytosine dioxygenase 2 S homeolog): marker via orthology, IEA based on TET2 (Hsa)

Identifier: DOID:0050912
Parent terms: is a colonic benign neoplasm; is a adenoma
